Kinase: CAMKK2 (calcium/calmodulin dependent protein kinase kinase 2)
Species: Homo sapiens
Database: PTMsigDB
Category: kinase substrate sites from in vitro kinase-to-phosphosite screens

Substrates and sites (21):
- CPS1 (carbamoyl-phosphate synthase 1): S1079
- INF2 (inverted formin 2): S1188
- CD44 (CD44 molecule (IN blood group)): T726
- BTF3 (basic transcription factor 3): T182
- CAMKK2 (calcium/calmodulin dependent protein kinase kinase 2): S125; S129; S133; S137; S114; T85
- RPL31 (ribosomal protein L31): T119
- RDX (radixin): S533
- EIF2S1 (eukaryotic translation initiation factor 2 subunit alpha): T281
- CAPRIN1 (cell cycle associated protein 1): T306
- LYSMD2 (LysM domain containing 2): T119
- HSPB1 (heat shock protein family B (small) member 1): T180
- RPL17 (ribosomal protein L17): S141
- ACTB (actin beta): T203
- THRAP3 (thyroid hormone receptor associated protein 3): T230
- HNRNPK (heterogeneous nuclear ribonucleoprotein K): T70
- EIF3G (eukaryotic translation initiation factor 3 subunit G): T190
- TPD52L2 (TPD52 like 2): T146
- COLGALT1 (collagen beta(1-O)galactosyltransferase 1): S616
- PKM (pyruvate kinase M1/2): T80
- ENO1 (enolase 1): T100
- RPS28 (ribosomal protein S28): S4
